# PMC8168470-Table 5.Xlsx-Casp-1 GSDMD Up-GSE116347MC38

Organism: Homo sapiens
Source: Enrichr library Rummagene signatures
Set type: gene sets mined from supplementary tables of open-access papers
Resource: https://rummagene.com/

Labelled up (25):
MET, MMP14, ALDOC, LMNA, UPP1, BCR, UAP1, STX7, MMP9, GSTO1, MCM6, LDLR, PLOD3, ANXA3, ADAM8, AREG, LSR, LAMC2, LAMC1, PDIA4, SDC4, BID, NUCB2, FUBP3, EEA1

Study: PMC8168470, GSE116347
